Organism: Homo sapiens
Source: Harmonizome dataset TargetScan Predicted Conserved microRNA Targets
Set type: microRNA
Association: target gene-microRNA associations predicted using conserved miRNA seed sequences
Measurement: association by computational motif search

Genes (296):
LPAR4, DELE1, BCL2L1, ARGLU1, QSOX2, YWHAE, ELAVL2, SATB2, SLC25A27, BTF3L4, MON2, MTCP1, TTC5, LRP4, NELL2, SMG8, ANP32B, HNRNPH2, WIPF1, LPCAT3, NPLOC4, DR1, HNRNPC, CDYL, TIAL1,
ZIC3, ANKRD13C, ARL3, LACC1, RPL36A-HNRNPH2, NCAM1, SMAD5, TVP23C, GATC, TCERG1, UBQLN1, YTHDC1, NUFIP2, KCND2, KRTAP13-2, NRP1, LCORL, ANKRD44, PRRC2B, FBN1, ELOC, ILF3, FAM43A, THSD7A, TFDP2,
MTF2, MTF1, ACSL3, POU3F2, NEUROD2, POLR2M, GYG1, SENP5, ATP2B3, KHDRBS2, SHOC2, SYNE2, UHMK1, CALM3, CSNK2A1, CTBP2, PCBP1, FAM91A1, CCND2, CHD6, IREB2, RABGAP1, HNRNPA3, ROBO1, NTRK3,
MIGA1, GTF2I, PAIP2, RCOR3, FAM228B, CLDN22, NAB1, ZNF654, FOXG1, UBQLN2, PDPK1, HEG1, KALRN, YY1, RASAL2, ZBTB43, KITLG, UBL4A, NLN, ERAP2, ERCC4, TMOD1, BCLAF3, GRIA3, HSF5,
MEX3B, NCOR1, USP7, APOLD1, DNAAF9, ARID1A, SELENOH, B4GALT5, LAMTOR3, KLHL1, SOCS3, LHX1, ATL2, DYSF, CLIC1, TMX1, OTP, TSHZ2, TMEM17, PPP2R5C, SLC13A2, FLRT2, HMGB2, SPAG9, CSRNP3,
ZDHHC17, TOX3, ACVR1B, ITPRIPL2, SMCHD1, PCDH11Y, RECK, RNF185, NFIB, LOX, GLCCI1, PCDH11X, RBM26, MBLAC2, KLHL28, PCLAF, ENY2, LBH, ATG4B, BMPR1B, HAPSTR1, ATXN1, SLC35E2B, SLC35E2A, TCF12,
CEP85L, GPR107, PCNX1, UBP1, ARHGAP26, ELL2, YPEL2, ANKRD6, PPTC7, DPYSL3, DMD, IRAG2, MYB, NCOA2, KAT7, CPSF6, PTBP2, BAG5, PAQR5, PKNOX2, MARCHF10, CDKN2D, TRIM66, WASF3, MMP13,
TMEM140, ATXN2, PRKAR2B, ADIPOR2, GRM4, RANBP17, VMA21, MCMBP, VTI1A, TFAP2A, ARHGAP42, JUND, SYNGR1, FAM219A, ACE2, TSC22D2, RNF220, RASSF8, ZSWIM4, PBX3, GPAT4, ARPC4, MEX3C, RAPH1, TET3,
NOVA1, SRGAP1, SMAD2, RASSF6, CUX1, TRIQK, HEMK1, NR4A2, NCBP3, CNEP1R1, PHLDB1, ZEB1, MORF4L2, AFF3, KMT2A, BMPR1A, SHTN1, PTPN21, EPB41L3, TMEM33, CREBL2, MEF2D, MSRB3, VEGFA, ZFP1,
TAFA5, RIOX2, TRAPPC8, PCMTD1, UBE2W, PTP4A2, ZFHX4, SGCD, MRTFB, MUC20, BAZ2A, QSER1, MCFD2, ETV1, ARID2, JUN, PSEN1, ERRFI1, DENND5B, MBNL3, RTF1, KLF3, PDE4D, GRIA4, IPO5,
RBMS1, NAA50, GRPEL2, KLHL15, BNC2, TMEM170B, PTPN14, PI4K2A, EIF5, PRKAR1A, ZFP3, PAG1, ZFAND5, IGF1R, TCF4, ARID1B, TAPT1, PRP4K, NR2F2, TSTD2, ASPH, STXBP5L, ZDHHC2, F11R, ATXN3,
NFIA, ZMIZ1, DENND1B, NR3C1, TFEC, NEO1, STRN, NF1, ENAH, CACNA1C, DNAL1, ANKRD28, PRICKLE2, ANK3, ZNF148, SRGAP3, SKI, ACVR2B, IGF2BP1, PEX13, NFAT5

Gene list: hsa-miR-4724-5p
Link: http://www.targetscan.org/cgi-bin/targetscan/vert_70/targetscan.cgi?mirg=hsa-miR-4724-5p
